Organism: Homo sapiens
Source: DisGeNET, all sources
Class: Laboratory Procedure

Score 0.1 to 0.3 (6):
- G6PD (glucose-6-phosphate dehydrogenase)
- HBA1 (hemoglobin subunit alpha 1)
- HK1 (hexokinase 1)
- NPRL3 (NPR3 like, GATOR1 complex subunit)
- GULP1 (GULP PTB domain containing engulfment adaptor 1)
- SPC25 (SPC25 component of NDC80 kinetochore complex)

Disease: Hemoglobin A measurement
UMLS: C1281911
